DGSplusTOF-missensein2cases
Homo sapiens, Enrichr library Enrichr Users Contributed Lists 2020

Set type: gene lists contributed by users
Resource: https://maayanlab.cloud/Enrichr

Genes (135):
ABCA4, AHNAK, ALMS1, APOB, ARHGAP40, ATF7IP2, AXIN1, B4GALNT3, BLVRA, C8B, CATSPER4, CCDC180, CD33, CFTR, CHD1L, CILP, CMYA5, COG1, COL22A1, COL28A1, CPS1, CPVL, CSMD1, DAW1, DCAF13,
DCHS2, DNAH10, DNAH12, DNAH17, DNAH3, DNAH7, DNAH8, ENPEP, EPPK1, ERCC6L2, FAT1, FAT3, FAT4, FBN2, FLNB, FREM3, GORASP1, GPR179, GSDMA, HCLS1, IFIH1, IGFN1, ITGA5, KBTBD3, KIF26B,
LOXHD1, LRP4, LRP5, LRTM3, MALRD1, MAP10, MDN1, MKI67, MMS19, MOXD1, MROH2B, MSR1, MUC16, MUC19, MX1, MX2, MYOC, N4BP2, NCAM1, NDC1, NDUFA10, NOX1, NUP153, NUTM1, OBSCN,
OR1S1, OR1S2, OR6N1, OSBPL1A, OTOG, P3H1, PABPC4L, PAPPA, PARD3B, PBXIP1, PCK2, PCNT, PDE6A, PIK3C2B, PKD1L2, PKD1L3, PKHD1, PLA2G2D, PLB1, POLG, POLQ, PPAN, PPAN-P2RY11, PPP2R3A, PRRC2C,
RBM44, RFX7, RNASE2, RNASE3, RNF128, RNF213, RYR1, SACS, SDK2, SEMA4G, SIGLEC6, SLC25A32, SPTA1, SRRM2, STARD9, STXBP5, SYBU, TBL3, TENM2, TGOLN2, TMEM239, TMEM43, TSSK4, TTLL7, TTN,
UBXN8, UIMC1, UNC79, USH2A, USP43, USP54, ZBP1, ZFYVE26, ZMIZ2, ZNF318
